Organism: Rattus norvegicus
Source: Rat Genome Database disease ontology annotations
Evidence codes: ISO sequence orthology

Genes annotated directly (1):
- Kdm1a (lysine demethylase 1A): ISO from OMIM; ISO from ClinVar PMID:17576681

Disease: ACTH-independent Macronodular Adrenal Hyperplasia 3
ACTH-independent macronodular adrenal hyperplasia caused by heterozygous mutation in the KDM1A gene on chromosome 1p36.
Identifier: DOID:9009212
Synonyms: AIMAH3; CUSHING SYNDROME, FOOD-DEPENDENT; FDCS
Parent terms: is a ACTH-independent macronodular adrenal hyperplasia
